Organism: Homo sapiens
Source: miEAA, NPInter mature

microRNAs (11):
- hsa-miR-4306
- hsa-miR-455-3p
- hsa-miR-188-3p
- hsa-miR-185-3p
- hsa-miR-486-3p
- hsa-miR-216a-3p
- hsa-miR-4644
- hsa-miR-339-5p
- hsa-miR-125b-5p
- hsa-miR-670-5p
- hsa-miR-6866-3p

microRNA set: NONHSAG007148
